# Superficial ulcer

Organism: Homo sapiens
Source: Enrichr library DisGeNET
Set type: genes associated with a disease
Resource: https://www.disgenet.org

Genes (76):
MMP3, TERF2, IL17A, TRAF1, IL1B, EGLN3, MMP14, PRTN3, ABCA4, MMP13, ITGB2, IL2RB, PTPN22, MMP1, MMP8, RBM45, IL23R, RMC1, SLC24A3, HLA-DMB, CRYGD, ITGA2, IL17D, IRF5, DCN,
LTBR, IL4, IL6, ATP2C1, GZMB, DSG3, TNFSF15, TLR2, PTGS2, STC2, ENO1, GDF15, IL2RA, VCAM1, CXCL13, PHC1, PAFAH1B1, BGN, NOD2, ABO, TNF, SF3B1, TET2, URI1, YWHAE,
DNAH8, CRP, TIMP1, CTLA4, ACP5, TYRO3, CTSK, SPHK1, DSG4, GNA12, MBL2, MMP9, IL1A, TSC1, TNFSF11, HLA-DRB1, KLF5, TNFRSF11B, ADAM8, VCAN, PADI4, CASP3, IL4R, RAG2, BCL2,
MT-CO2
